Gene list: Acrosomal Vesicle (GO:0001669)
Species: Homo sapiens
Database: Enrichr library GO Cellular Component 2026
Set type: genes annotated to a Gene Ontology cellular component
Resource: http://www.geneontology.org/

Genes (78):
TMEM95 PRSS55 KNL1 CCDC136 TCP11X1 ZPBP2 CCDC62 CABS1 HYAL3 VPS13B DYNLT4 PRKACA CT55 SPACA4 SPACA5 GLIPR1L1 ACTRT1 ZPBP SEMG2 RAB2B CFAP65 DKKL1 MYCBPAP LY6K CXADR
ACTL9 SPACA3 LRGUK OSBP2 PLCZ1 KIAA1210 CFAP119 SCNN1A IFT20 DPEP3 TCP11 SPACDR ACRBP TRIM36 ACRV1 IL4I1 SPACA1 SEMG1 IZUMO1 SPESP1 VDAC2 SLC9A8 FAM220A SPACA7 IQUB
TMPRSS12 SPACA9 CATSPER3 RAB6A SPATA1 SPAM1 PLA2G10 CATSPER4 ACTL7A PPFIA3 MROH2B IQCF1 SPAG17 LYZL6 PCSK4 TEKT3 TEX101 FAM209B FAM170B SERPINA5 LYZL4 PRSS37 TMEM210 SPINK2 ENKUR
PATE4 TCP11X2 SEPTIN14
